Phenotype: integument
Organism: Danio rerio
Source: ZFIN single-gene phenotypes, by affected structure or process
Aspect: zebrafish anatomy
Further genes annotated only to more specific terms: 585
The outer protective barrier that separates the animal from its aquatic environment.
Identifier: ZFA:0000368
Synonyms: skin
Parent terms: is a surface structure
Child terms with annotated genes: epidermis (93); barbel (6); dermis (80); hypodermis (4); melanophore stripe (84); integument ionocyte (27); NaK ionocyte (13); vH ionocyte (19); NCC ionocyte (4); breeding tubercle (4); melanocyte (343); mucus secreting cell (14); xanthophore (103); iridophore (112); leucophore (2)

Genes whose perturbation gives this phenotype (126):
- abcc6a (ATP binding cassette subfamily C member 6a): (mineralized) abcc6a<hu4958/hu4958> ZDB-PUB-150312-4
- adrb2a (adrenoceptor beta 2, surface a): (melanosome decreased pigmentation) WT + MO1-adrb2a ZDB-PUB-090629-12; (melanosome decreased size) WT + MO1-adrb2a ZDB-PUB-090629-12; (melanosome decreased amount) WT + MO1-adrb2a ZDB-PUB-090629-12; 1 more
- ap1s1 (adaptor related protein complex 1 subunit sigma 1): (disorganized) WT + MO1-ap1s1 ZDB-PUB-081217-12; (disorganized) WT + MO2-ap1s1 ZDB-PUB-081217-12
- aqp1a.1 (aquaporin 1 (Colton blood group) a, tandem duplicate 1): (proton export across plasma membrane decreased process quality) AB + MO1-aqp1a.1 ZDB-PUB-150820-2
- atp6v0b (ATPase H+ transporting V0 subunit b): (colorless) AB + MO1-atp6v0b ZDB-PUB-080519-2
- b3galt6 (beta-1,3-galactosyltransferase 6): (chondroitin sulfate decreased amount) b3galt6<cmg20/cmg20> ZDB-PUB-201229-37; (heparan sulfate decreased amount) b3galt6<cmg20/cmg20> ZDB-PUB-201229-37; (dermatan sulfate decreased amount) b3galt6<cmg20/cmg20> ZDB-PUB-201229-37; 2 more
- bloc1s1 (biogenesis of lysosomal organelles complex 1 subunit 1): (iridophore differentiation decreased occurrence) bloc1s1<ihb815/ihb815> ZDB-PUB-180118-13; (melanocyte differentiation decreased occurrence) bloc1s1<ihb815/ihb815> ZDB-PUB-180118-13
- bloc1s2 (biogenesis of lysosomal organelles complex 1 subunit 2): (iridophore differentiation decreased occurrence) bloc1s2<ihb818/ihb818> ZDB-PUB-180118-13
- bmp10 (bone morphogenetic protein 10): (vasculature morphology) bmp10<pt527/pt527>; hu5333Tg; hu7135Tg ZDB-PUB-191213-6; (artery morphology) bmp10<pt527/pt527>; hu5333Tg; hu7135Tg ZDB-PUB-191213-6; (blood vessel hemorrhagic) bmp10<pt527/pt527> ZDB-PUB-191213-6; 2 more
- bmp7b (bone morphogenetic protein 7b): (increased amount) bmp7b<zf3599/zf3599> ZDB-PUB-220405-18; (decreased amount) bmp7b<zf3599/zf3599> ZDB-PUB-220405-18; (melanocyte increased amount) bmp7b<zf3599/zf3599> ZDB-PUB-220405-18; 2 more
- bob: (cell circular) bob<tu255a/tu255a> ZDB-PUB-970210-21; (quality) bob<tu255a/tu255a> ZDB-PUB-060503-2
- bs: (transparent) bs<two22/two22>; as200Tg; as3Tg ZDB-PUB-130605-17
- calca (calcitonin related polypeptide alpha): (has extra parts of type NCC ionocyte) AB + MO1-calca ZDB-PUB-160617-4
- calcrla (calcitonin receptor like receptor a): (has extra parts of type NCC ionocyte) AB + MO3-calcrla ZDB-PUB-160617-4
- capzb (capping actin protein of muscle Z-line subunit beta): (rough) capzb<hi1858bTg/hi1858bTg> ZDB-PUB-040708-1
- cenph (centromere protein H): (rough) cenph<tsu055Gt/tsu055Gt> ZDB-PUB-100625-28; (rough) WT + MO1-cenph + MO2-cenph + MO5-tp53 ZDB-PUB-100625-28
- clint1a (clathrin interactor 1a): (rugose) clint1a<hi1520Tg/hi1520Tg> ZDB-PUB-040708-1; (texture) clint1a<hi1520Tg/hi1520Tg> ZDB-PUB-080826-21
- col14a1a (collagen, type XIV, alpha 1a): (detached from whole organism) WT + MO1-col14a1a ZDB-PUB-130125-10
- col17a1a (collagen, type XVII, alpha 1a): (basement membrane structure) WT + MO1-col17a1a ZDB-PUB-100806-2; (blistered) WT + MO1-col17a1a ZDB-PUB-100806-2
- col6a2 (collagen, type VI, alpha 2): (vertical myoseptum morphology) WT + MO1-col6a2 ZDB-PUB-150913-3
- col6a4b: (vertical myoseptum morphology) WT + MO1-col6a4b ZDB-PUB-150913-3
- copb2 (coat protein complex I subunit beta 2): (decreased pigmentation) copb2<b1327/b1327> (AB/TU) ZDB-PUB-210828-48
- csf1ra (colony stimulating factor 1 receptor, a): (melanophore stripe spatial pattern) csf1ra<nku3/nku3> (TU) ZDB-PUB-210317-17; (melanophore stripe structurally discontinuous) csf1ra<nku3/nku3> (TU) ZDB-PUB-210317-17; (color pattern) csf1ra<nku3/nku3> (TU) ZDB-PUB-210317-17; 4 more
- ctns (cystinosin, lysosomal cystine transporter): (decreased pigmentation) ctns<sa14661/sa14661> (AB) ZDB-PUB-210911-11
- ctsd (cathepsin D): (increased pigmentation) WT + MO1-ctsd ZDB-PUB-110713-69
- ddf: (cell circular) ddf<ta50> ZDB-PUB-970210-21; (necrotic) ddf<tc289> ZDB-PUB-060503-2; (cell circular) ddf<tj6/tj6> ZDB-PUB-970210-21; 8 more
- dhps (deoxyhypusine synthase): (increased pigmentation) AB + MO3-dhps ZDB-PUB-240929-11; (increased pigmentation) AB + MO2-dhps ZDB-PUB-240929-11
- disp1 (dispatched RND transporter family member 1): (cell circular) disp1<th6/th6> ZDB-PUB-970210-21
- dns: (quality) dns<te350> ZDB-PUB-060503-2
- dscaml1 (DS cell adhesion molecule like 1): (increased pigmentation) dscaml1<vt1/vt1> (AB/TL) ZDB-PUB-191108-5
- dspa (desmoplakin a): (desmosome disorganized) WT + MO1-dspa ZDB-PUB-180310-9
- dspb (desmoplakin b): (desmosome disorganized) WT + MO1-dspb ZDB-PUB-180310-9
- dtnbp1a (dystrobrevin binding protein 1a): (iridophore differentiation decreased occurrence) dtnbp1a<ihb819/ihb819> ZDB-PUB-180118-13
- dync1h1 (dynein, cytoplasmic 1, heavy chain 1): (melanosome dispersed) WT + MO1-dync1h1 ZDB-PUB-221127-10
- eda (ectodysplasin A): (innervation process quality) eda<dt1261/dt1261>; la207Tg ZDB-PUB-180724-2; (axon orientation integument) eda<dt1261/dt1261>; la207Tg ZDB-PUB-180724-2; (blood vessel decreased amount) eda<dt1261/dt1261>; y1Tg ZDB-PUB-180724-2; 1 more
- edn3b (endothelin 3b): (iridophore decreased amount) edn3b<ihb484/ihb484> ZDB-PUB-240816-9; (iridophore decreased amount) edn3b<ihb483/ihb483> ZDB-PUB-240816-9
- eng (endoglin): (vasculature hemorrhagic) eng<mu130/mu130> ZDB-PUB-230303-39
- enpp1 (ectonucleotide pyrophosphatase/phosphodiesterase 1): (osteoclast mislocalised) enpp1<hu4581/hu4581> ZDB-PUB-140608-4; (osteoclast mislocalised) enpp1<hu4581/hu4581>; zf336Tg ZDB-PUB-140608-4
- esco2 (establishment of sister chromatid cohesion N-acetyltransferase 2): (decreased pigmentation) esco2<hi2865Tg/hi2865Tg> ZDB-PUB-131112-2; (decreased pigmentation) WT + MO1-esco2 ZDB-PUB-131112-2
- fgfr1a (fibroblast growth factor receptor 1a): (innervation process quality) fgfr1a<t2227/t2227>; la207Tg ZDB-PUB-180724-2; (axon orientation integument) fgfr1a<t2227/t2227>; la207Tg ZDB-PUB-180724-2
- foxi1 (forkhead box i1): (physical object quality) WT + MO3-foxi1 ZDB-PUB-090310-19; (physical object quality) foxi1<m271/m271> ZDB-PUB-090310-19
- foxi3a (forkhead box I3a): (integument ionocyte absent) WT + MO6-foxi3a ZDB-PUB-090921-18; (physical object quality) WT + MO1-foxi3a ZDB-PUB-090310-19
- foxp3a (forkhead box P3a): (T cell increased amount) foxp3a<vcc6/vcc6>; vcc4Tg/+ ZDB-PUB-170404-18; (inflamed) foxp3a<vcc6/vcc6> ZDB-PUB-170404-18; (decreased amount) foxp3a<um252/um252> (AB) ZDB-PUB-171028-22; 1 more
- frem1a (Fras1 related extracellular matrix 1a): (cell circular) frem1a<tr240/tr240> ZDB-PUB-970210-21
- gcm2 (GCM transcription factor 2): (physical object quality) WT + MO5-gcm2 ZDB-PUB-090310-19
- gin10: (neoplastic) gin10<kc10/+> ZDB-PUB-060816-4
- gja4 (gap junction protein alpha 4): (pigmentation disrupted) gja4<t32241/t32241> (TU) ZDB-PUB-160525-12
- gja5b (gap junction protein, alpha 5b): (pigmentation disrupted) gja5b<t1/t1> (TU) ZDB-PUB-160525-12
- gle1 (GLE1 RNA export mediator): (edematous) gle1<hi4161aTg/hi4161aTg> ZDB-PUB-120227-8
- gnl2 (G protein nucleolar 2): (rough) gnl2<bw41c/bw41c> ZDB-PUB-131218-11; (discolored) gnl2<bw41c/bw41c> ZDB-PUB-131218-11
- gnl3 (G protein nucleolar 3): (rough) gnl3<hu3259/hu3259> ZDB-PUB-131218-11; (discolored) gnl3<hu3259/hu3259> ZDB-PUB-131218-11
- gnl3l (G protein nucleolar 3 like): (discolored) gnl3l<hi1437Tg/hi1437Tg> ZDB-PUB-131218-11; (rough) gnl3l<hi1437Tg/hi1437Tg> ZDB-PUB-131218-11
- grik2 (glutamate ionotropic receptor kainate type subunit 2): (absent) grik2<sou9/sou9> (AB) ZDB-PUB-220827-16
- hps4 (HPS4 biogenesis of lysosomal organelles complex 3 subunit 2): (decreased pigmentation) WT + MO1-hps4 ZDB-PUB-191130-2
- hps5 (HPS5 biogenesis of lysosomal organelles complex 2 subunit 2): (decreased pigmentation) WT + MO2-hps5 ZDB-PUB-191130-2
- ikbkb (inhibitor of nuclear factor kappa B kinase subunit beta): (broken) ikbkb<sq302/sq302> ZDB-PUB-170817-11
- ilk (integrin linked kinase): (blistered) ilk<hu801/hu801> ZDB-PUB-070806-6
- itga3b (integrin subunit alpha 3b): (cell circular) itga3b<tj2b/tj2b> ZDB-PUB-970210-21
- kcnj13 (potassium inwardly rectifying channel subfamily J member 13): (pigmentation disrupted) kcnj13<txg6/+> (TU) ZDB-PUB-160525-12; (pigmentation disrupted) kcnj13<txg6/txg6> (TU) ZDB-PUB-160525-12
- llgl2 (LLGL scribble cell polarity complex component 2): (cell circular) llgl2<to6/to6> ZDB-PUB-970210-21; (quality) llgl2<to6/to6> ZDB-PUB-060503-2
- lmna (lamin A): (rough) WT + MO3-lmna ZDB-PUB-110512-13
- lpgat1 (lysophosphatidylglycerol acyltransferase 1): (decreased pigmentation) AB + MO1-lpgat1 + MO2-lpgat1 ZDB-PUB-220506-13
- ly75 (lymphocyte antigen 75): (edematous) WT + MO1-ly75 ZDB-PUB-130131-22
- matn1 (matrilin 1): (detached from whole organism) WT + MO3-matn1 ZDB-PUB-140123-12
- mchr2b (melanin concentrating hormone receptor 2b): (background adaptation decreased process quality) mchr2b<zf3415/zf3415> ZDB-PUB-201212-23
- mgaa (MAX dimerization protein MGA a): (colorless) WT + MO3-mgaa ZDB-PUB-100105-40; (colorless) WT + MO1-mgaa ZDB-PUB-100105-40; (colorless) WT + MO2-mgaa ZDB-PUB-100105-40
- mgat1b (alpha-1,3-mannosyl-glycoprotein 2-beta-N-acetylglucosaminyltransferase b): (alpha-1,3-mannosylglycoprotein 2-beta-N-acetylglucosaminyltransferase activity decreased process quality) mgat1b<ecu300/ecu300> (AB) ZDB-PUB-240828-6
- mib1 (MIB E3 ubiquitin protein ligase 1): (has fewer parts of type pigment cell) mib1<ta52b/ta52b> ZDB-PUB-970210-32
- mpv17 (mitochondrial inner membrane protein MPV17): (mitochondrial chromosome decreased amount) mpv17<a9/a9> ZDB-PUB-170802-14; (translucent) mpv17<a9/a9> ZDB-PUB-080324-7
- mvda (mevalonate (diphospho) decarboxylase a): (bulbous) WT + MO1-mvda ZDB-PUB-210601-2
- mynn (myoneurin): (rough) mynn<ioz054Gt/ioz054Gt> ZDB-PUB-220622-19
- myo5b (myosin VB): (cell circular) myo5b<tk38/tk38> ZDB-PUB-970210-21; (cell circular) myo5b<tk34a/tk34a> ZDB-PUB-970210-21; (cell circular) myo5b<tt221/tt221> ZDB-PUB-970210-21
- ncstn (nicastrin): (decreased pigmentation) ncstn<hi1384Tg/hi1384Tg> ZDB-PUB-190823-12
- nkx2.4b (NK2 homeobox 4b): (erythematous) nkx2.4b<zd21Tg/zd21Tg> ZDB-PUB-200710-23
- nr3c1 (nuclear receptor subfamily 3, group C, member 1 (glucocorticoid receptor)): (proton export across plasma membrane decreased occurrence) WT + MO1-nr3c1 ZDB-PUB-151205-3; (mucus secreting cell decreased amount) WT + MO2-nr3c1 ZDB-PUB-131218-2; (keratinocyte decreased amount) WT + MO2-nr3c1 ZDB-PUB-131218-2
- oip5-as1 (oip5 antisense RNA 1): (increased amount) oip5-as1<zf3140/zf3140> ZDB-PUB-190507-8
- olfm1a (olfactomedin 1a): (rough) WT + MO1-olfm1a ZDB-PUB-080801-19
- pard3ab (par-3 family cell polarity regulator alpha, b): (epidermal cell decreased area) s843Tg; sd2Tg + MO3-pard3ab ZDB-PUB-170810-5
- perp (p53 apoptosis effector related to pmp22): (apoptotic) WT + MO1-perp ZDB-PUB-041108-3; (epithelial cell disorganized) WT + MO1-perp ZDB-PUB-041108-3; (epithelial cell circular) WT + MO1-perp ZDB-PUB-041108-3
- piezo1 (piezo type mechanosensitive ion channel component 1 (Er blood group)): (increased accumulation epidermal cell) WT + MO1-piezo1 ZDB-PUB-120417-7
- pk: (transparent) pk<two19/two19>; as200Tg; as3Tg ZDB-PUB-130605-17; (transparent) pk<two19/two19> ZDB-PUB-130605-17
- plin6 (perilipin 6): (carotenoid decreased amount) plin6<wsu2/wsu2> ZDB-PUB-170301-2
- plk1 (polo-like kinase 1 (Drosophila)): (fragile) WT + MO2-plk1 ZDB-PUB-100621-32
- plxna1a (plexin A1a): (developmental pigmentation decreased process quality) AB/TL + MO2-plxna1a ZDB-PUB-210601-8
- pmela (premelanosome protein a): (decreased pigmentation) pmela<ua5022/ua5022> (AB) ZDB-PUB-231015-60; (decreased pigmentation) pmela<ua5030/ua5030> (AB) ZDB-PUB-231015-60
- pomca (proopiomelanocortin a): (background adaptation decreased process quality) pomca<zf3414/zf3414> ZDB-PUB-201212-23
- psen2 (presenilin 2): (decreased pigmentation) psen2<ia52/ia52> ZDB-PUB-230212-25
- pth1a (parathyroid hormone 1a): (decreased amount) WT + MO2-pth1a ZDB-PUB-150415-2; (has fewer parts of type vH ionocyte) WT + MO2-pth1a ZDB-PUB-150415-2; (has fewer parts of type NaK ionocyte) WT + MO2-pth1a ZDB-PUB-150415-2
- ptpn6 (protein tyrosine phosphatase non-receptor type 6): (damaged) WT + MO1-ptpn6 ZDB-PUB-130131-13; (neutrophil infiltrative) ptpn6<hu12408/+>; i114Tg (TL) ZDB-PUB-230117-7; (neutrophil infiltrative) ptpn6<hu12408/hu12408> (TL) ZDB-PUB-230117-7; 2 more
- rag1 (recombination activating 1): (leukocyte increased distribution) rag1<t26683/t26683> ZDB-PUB-190729-5; (neutrophil absent) rag1<t26683/t26683> ZDB-PUB-190729-5; (macrophage increased amount) rag1<t26683/t26683> ZDB-PUB-190729-5; 3 more
- ric8b (RIC8 guanine nucleotide exchange factor B): (melanocyte morphology) WT + MO1-ric8b ZDB-PUB-071219-1
- rps9 (ribosomal protein S9): (melanocyte decreased amount) rps9<la490/la490> (AB) ZDB-PUB-191022-3; (melanocyte decreased amount) rps9<la491/la491> (AB) ZDB-PUB-191022-3
- sh3pxd2b (SH3 and PX domains 2B): (increased mass density) sh3pxd2b<zf3422/zf3422> (AB) ZDB-PUB-201126-3
- si:ch211-213d14.3 (si:ch211-213d14.3): (decreased amount) si:ch211-213d14.3<zf3143/zf3143> ZDB-PUB-190507-8
- slc24a5 (solute carrier family 24 member 5): (melanocyte decreased amount) slc24a5<zf450/zf450> ZDB-PUB-130830-3
- snf8 (SNF8 subunit of ESCRT-II): (decreased pigmentation) NHGRI-1 + MO1-snf8 + MO4-tp53 ZDB-PUB-240301-10
- sox10 (SRY-box transcription factor 10): (lacks all parts of type pigment cell) sox10<tw11/tw11> ZDB-PUB-970210-32; (lacks all parts of type pigment cell) sox10<tw2/tw2> ZDB-PUB-970210-32
- spint1a (serine peptidase inhibitor, Kunitz type 1 a): (neutrophil increased amount) spint1a<hi2217Tg/hi2217Tg>; nz50Tg ZDB-PUB-200304-38; (hydrogen peroxide increased amount) spint1a<hi2217Tg/hi2217Tg>; nz50Tg ZDB-PUB-200304-38; (canonical NF-kappaB signal transduction increased process quality) spint1a<hi2217Tg/hi2217Tg>; nc1Tg ZDB-PUB-200304-38; 3 more
- srm (spermidine synthase): (xanthophore mislocalised) srm<t26743/t26743> (TU) ZDB-PUB-160525-12; (pigmentation disrupted) srm<t26743/t26743> (TU) ZDB-PUB-160525-12
- stc1l (stanniocalcin 1, like): (increased amount) WT + MO1-stc1l ZDB-PUB-150107-2
- sv2a (synaptic vesicle glycoprotein 2A): (increased pigmentation) sv2a<lv105/lv105> (AB) ZDB-PUB-220611-12
- swd: (decreased pigmentation) swd<p75fm/p75fm> ZDB-PUB-110103-15; (decreased pigmentation) swd<p82mf/p82mf> ZDB-PUB-110103-15
- tbx6 (T-box transcription factor 6): (scale irregular spatial pattern) tbx6<vp43rc1/vp43rc1>; b1212Tg; vp36rTg ZDB-PUB-210606-3
- tert (telomerase reverse transcriptase): (chromosome, telomeric region decreased length) tert<hu3430/hu3430> (AB) ZDB-PUB-130201-19
- thrab (thyroid hormone receptor alpha b): (hypoplastic) thrab<nci104/nci104> ZDB-PUB-200119-3
- tmem38b (transmembrane protein 38B): (collagen metabolic process decreased process quality) tmem38b<upv4/upv4> (AB) ZDB-PUB-230210-22
- tnfrsf1b (tumor necrosis factor receptor superfamily, member 1B): (canonical NF-kappaB signal transduction increased process quality) nc1Tg + MO2-tnfrsf1b ZDB-PUB-200304-38; (hydrogen peroxide increased amount) nz50Tg + MO2-tnfrsf1b ZDB-PUB-200304-38; (neutrophil increased amount) nz50Tg + MO2-tnfrsf1b ZDB-PUB-200304-38
- tp53 (tumor protein p53): (neoplastic) tp53<zy7/+> (AB) ZDB-PUB-100119-13; (neoplastic) tp53<zy7/zy7> (AB) ZDB-PUB-100119-13
- tp63 (tumor protein p63): (physical object quality) tp63<upo501/upo501> ZDB-PUB-190713-3
- tph1a (tryptophan hydroxylase 1 (tryptophan 5-monooxygenase) a): (neuroepithelial cell decreased distribution) tph1a<ot204/ot204> ZDB-PUB-201208-14; (neuroepithelial cell decreased distribution) tph1a<ot203/ot203> ZDB-PUB-201208-14
- tph1b (tryptophan hydroxylase 1b): (neuroepithelial cell decreased distribution) tph1b<f234jy/f234jy> ZDB-PUB-201208-14; (neuroepithelial cell decreased distribution) WT + MO2-tph1b ZDB-PUB-201208-14
- trpm7 (transient receptor potential cation channel, subfamily M, member 7): (decreased pigmentation) AB + MO2-trpm7 ZDB-PUB-110103-15; (decreased pigmentation) trpm7<j124e1/j124e1> ZDB-PUB-110103-15
- trpv4 (transient receptor potential cation channel, subfamily V, member 4): (acid secretion decreased occurrence) AB + MO3-trpv4 ZDB-PUB-200225-21
- trpv6 (transient receptor potential cation channel, subfamily V, member 6): (increased distribution) trpv6<mi604/mi604>; mi602Tg ZDB-PUB-190919-2; (increased distribution) trpv6<mi605/mi605>; mi602Tg ZDB-PUB-190919-2
- ts: (transparent) ts<two21/two21>; as200Tg; as3Tg ZDB-PUB-130605-17
- unm_m1196: (physical object quality) unm_m1196<m1196/m1196> ZDB-PUB-100210-1
- unm_m1197: (physical object quality) unm_m1197<m1197/m1197> ZDB-PUB-100210-1
- unm_tk263: (necrotic) unm_tk263<tk263> ZDB-PUB-060503-2
- unm_tm109: (necrotic) unm_tm109<tm109> ZDB-PUB-060503-2
- vps16 (VPS16 core subunit of CORVET and HOPS complexes): (decreased pigmentation) AB + CRISPR1-vps16 ZDB-PUB-210504-13; (decreased pigmentation) vps16<wsu4/wsu4> (AB) ZDB-PUB-240713-22
- vps18 (VPS18 core subunit of CORVET and HOPS complexes): (pigment granule sparse) vps18<hi2499aTg> ZDB-PUB-050711-9
- vps39 (VPS39 subunit of HOPS complex): (melanocyte colorless) vps39<t20290/t20290> ZDB-PUB-071219-18; (melanosome shape) vps39<t20290/t20290> ZDB-PUB-071219-18; (melanocyte colored) vps39<t20290/t20290> ZDB-PUB-071219-18; 4 more
- vps41 (VPS41 subunit of HOPS complex): (decreased pigmentation) WT + CRISPR1-vps41 ZDB-PUB-210326-10
- wrn (WRN RecQ like helicase): (decreased amount) wrn<sa34829/sa34829> ZDB-PUB-220920-33
- xpr1b (xenotropic and polytropic retrovirus receptor 1b): (macrophage lacks parts or has fewer parts of type macrophage cell projection) xpr1b<st87/st87>; nz117Tg ZDB-PUB-140917-11; (macrophage decreased amount) xpr1b<st87/st87>; nz117Tg ZDB-PUB-140917-11
- zbtb24 (zinc finger and BTB domain containing 24): (DNA-methyltransferase activity decreased occurrence) zbtb24<mk22/mk22> ZDB-PUB-181130-8
